# WAY-304840

Organism: Homo sapiens
Source: Probes & Drugs

Targets (12):
- LMNA (lamin A/C): biochemical pActivity 4.65
- HPGD (15-hydroxyprostaglandin dehydrogenase): biochemical pActivity 4.6
- KMT2A (lysine methyltransferase 2A): biochemical pActivity 4.45
- CYP3A4 (cytochrome P450 family 3 subfamily A member 4): biochemical pActivity 5.4
- MEN1 (menin 1): biochemical pActivity 4.45
- CYP1A2 (cytochrome P450 family 1 subfamily A member 2): biochemical pActivity 5.55
- CYP2C9 (cytochrome P450 family 2 subfamily C member 9): biochemical pActivity 6.3
- CYP2C19 (cytochrome P450 family 2 subfamily C member 19): biochemical pActivity 6.3
- RORC (RAR related orphan receptor C): biochemical pActivity 4.65
- MAPT (microtubule associated protein tau): biochemical pActivity 4.8
- CYP2D6 (cytochrome P450 family 2 subfamily D member 6 (gene/pseudogene)): biochemical pActivity 4.85
- AMPC: biochemical pActivity 6.25
